KIF24 (Homo sapiens): relations recorded in MSigDB transcription factor motif sets

KIF24 has its expression controlled by LEF1; NF1; STAT5A.